Organism: Homo sapiens
Source: Enrichr library DisGeNET
Set type: genes associated with a disease
Resource: https://www.disgenet.org

Genes (875):
MIR130B, YY1, DAPK1, H4C16, CR1, MIR486-1, MIR29B1, ARL4C, MCL1, ADORA1, DNAJC2, SPANXA2, PDLIM4, GGT1, BGLT3, RPS6, LTF, NEU3, IL1A, TKTL1, IGH, HMGB1, MUC1, UNG, MIR34A,
FCER1G, AQP5, H2BC12L, MAPK14, STAT1, GSK3B, KDM5A, ST8SIA1, CASP1, TICAM2, TCL1A, ABCB6, POTEF, ACACA, KRT20, BIRC5, ARHGAP24, MMP2, HIC1, BCL2L11, EVPL, GP1BA, PPBP, HSPA8, GSTK1,
PDLIM5, ERCC2, DDX43, MGST2, H4C3, EPAS1, PER2, CTDSP1, STAT3, RAC3, ABCB5, MMP14, LAMA4, H4C9, NME2, ATG7, WRN, DECR1, PER1, BCRP3, HPGDS, IL2RA, ORM1, DDIT3, WDR11,
PIK3CG, TBXA2R, F3, SOCS2, TPO, HULC, SNAP25, TYMS, PIK3CD, ESPL1, BCRP1, TKT, DNMT3B, XRCC5, TPP1, MSI2, OSBP2, MBD2, CBX5, GZMH, HDAC1, EIF4EBP1, TRBV20OR9-2, FOXM1, MSH3,
IFNG, IRF8, CCN3, TOB1, CCND3, NFE2L2, ZAP70, TBC1D9, CD68, COLEC10, HIF1A, EGFR, ITCH, LINC01194, ATN1, ITGA2, MSC, CSF2, DPP4, CES1, PKD2, CES2, CIP2A, NR0B2, CALCA,
ABI2, CD200, MAP6, PLEK, MIR217, IDH1, HOTAIR, KIR2DS1, HBG1, HOXA5, AURKA, NCSTN, LHX4, SCLY, CXCR4, LTA, CD86, DLK1, SOCS1, PMP22, HP, DNMT1, CDKN1B, MTOR, HOXD13,
GZMB, MECOM, DEFA1, ADIPOR2, EBP, TNF, JUNB, HSPA4, FOXO1, IRF1, TPI1, BMI1, CYP26B1, IFNAR2, CIB1, MIR451A, H4C5, PTPN6, SELL, BCL2, IDH2, FGFR3, EXOSC5, SEPTIN5, ARG1,
MIR148B, LDLR, SMARCB1, TP73, TP53BP1, MIR660, WT1, CAVIN1, SIRT1, LGALS3, BSCL2, MAFG, TIMELESS, ANXA5, DOK1, HDAC9, ADA, BSPH1, SIRT1-AS, SLCO6A1, CTNNB1, RUNX1, NUDCD1, KRIT1, NGF,
LGALS9, PTPN4, H4C14, PRKAB1, H4C1, KCNK5, CDK2, PEBP1, GJA8, MTG1, TWIST1, IL2, MIR362, ULBP2, CD80, EGR1, TNFSF10, GSTM1, SPINK1, SLCO1A2, ALPK1, CCL3, CAT, SQSTM1, PECAM1,
MAP2K7, MIR22, PTK2B, KRT7, RAF1, SPP1, ATG5, EZH2, CD44, PSMD4, RALGAPB, ZHX2, NR3C2, RNASE3, SELP, ARSF, IL3, PIK3CB, TP53, NRP2, LTBR, PIK3CA, CHPT1, SLC22A17, CCN2,
NRAS, CYP2D6, CSF3R, H4C2, CDKN1A, ATF3, KIT, AHI1, SFTPA1, ICAM1, RGS6, BCL2L1, GABPA, ZBTB16, BMAL1, MIR30E, OPN1SW, HAVCR1, NR5A2, MIR23A, HNRNPA1P10, IL15, HOXA11, CALM3, B2M,
GUSB, MIR494, IFI27, MET, PTPRO, EBF2, RAC2, ESR1, SPHK1, ETS2, MIR424, CDH13, ALOX5, PPARG, ABCC6, CD34, BACH2, MPO, ADIPOR1, BLK, SKI, THPO, PKM, ZNRD2, FCGR3B,
LCN2, RNF19A, BRAF, SUB1, LTB, MDM4, RALA, DCTN6, PRDM16, BECN1, PTGS2, TMED7, PTH, ABCG2, QRSL1, IKBKB, KIR2DL5B, ADAR, RASSF1, CRK, CCL19, USP7, MCF2, TET2, GSTT1,
TIMP2, SOAT1, SFRP1, SPI1, SUZ12, ALOX15, SCPEP1, HLA-B, HNRNPA2B1, ELP2, PRKDC, ARHGAP26, PML, WT1-AS, GOLGA4, CLOCK, PCNA, NLRP1, WDTC1, NCR1, AICDA, MRPL28, TAM, MIR17, POM121,
DLL1, CLEC4D, IFNA13, IGF2, UBASH3B, CD177, SRPK1, KIR3DL1, RAB40B, H4C11, SPANXA1, CBL, LEPR, CDCA7, ATG4B, HMOX1, HRX, PSMB2, STAP2, EIF4A1, SYK, SPAG9, KITLG, PDCD5, SLC3A2,
CEACAM5, ODC1, JAK2, PRKAA2, SLC2A1, CD247, PDGFB, PRAME, SF3B1, IL6, PDGFRB, NCR3, OPRK1, HES1, LTA4H, IFN1@, CASP3, COMMD3-BMI1, GSTP1, CD27, CRP, IL1B, CEBPA, DEK, AKR1C3,
LTB4R, AQP9, CRY1, ZMYND11, EN2, IFNAR1, VANGL2, IGHV1-12, PCM1, GFI1B, TCIM, MME, GRAP2, GAPDH, RIN1, ARRB2, LAMA1, TFAP2A, FGF13, HMMR, RNF217, KMT2A, SPRED2, SPANXC, COPS5,
CHEK2, PRSS27, ANPEP, NME3, MAP3K12, TAL1, GATA1, FGFR4, HINT1, ISG20, MMP8, CNTNAP1, AKAP12, KDR, HLA-DPB1, CDH1, GSPT1, IL17A, MIR130A, IL4, TIE1, RARA, MIR10A, CEACAM4, CDCP1,
CD9, ZNF224, ERBB2, CD59, PRKCH, SLC22A4, CRY2, CD55, CXCL8, TERF1, MAPK8, FOXO3, MMP9, BRCA1, MAPK3, THAP11, PLOD2, CITED2, BCL10, NKG7, HPRT1, ALL2, LHX2, SOCS3, HLA-C,
BIN1, E2F3, HNRNPK, HMBS, NTRK1, ATXN1, MIR326, NME1-NME2, FBXW7, H4C6, ELANE, XK, FANCB, BCL11B, FHIT, CCL3L1, HDC, MIR146A, LTC4S, MIR320A, PTPN2, VIM, SEMA6A, NXT1, PPP2R5C,
RET, ERG, CA9, PRKD1, PRKAA1, NES, FANCD2, TGFBR2, MPL, ETV6, PTPN1, KRAS, ABCA4, MIR21, CHORDC1, ACTB, HRAS, CD14, TNFRSF1B, EIF3A, CDC42, TMED7-TICAM2, CD19, PAK3, SLC2A4,
USF2, FUT4, PSMB6, HERPUD1, PCDH10, TCL1B, PIAS4, CYP3A5, KLRC4-KLRK1, PLIN2, MYB, SET, MIR215, BMS1, IFNA2, RNASEL, CTSB, CAV1, NPM1, NR1I2, GRB2, NF1, CHUK, SYT1, IL10,
MIR29B2, MIR30A, ITGA4, MAPK1, MIR328, FADD, IKZF1, INPPL1, CD38, PER3, IL1RAP, NELL2, CCND1, MIR3142, GYPA, FOS, LIG3, EIF4A2, CDC6, TMEM132D, HOXA10, CBFB, G6PD, RPS6KB1, WNK1,
POLDIP2, HOXA9, CD40, RUNX1T1, PARP1, AHSA1, CDK6, DOK2, SPARC, CREBBP, H2AX, FOXC1, SOD2, CYLD, CCN1, MLH1, LEF1, RAC1, PTGS1, INPP5D, HPSE, SKP2, CCNG2, LAG3, MIR107,
BAX, LEP, FGF2, CALM2, DUSP12, MIR224, PIGA, AGPAT2, PSMD9, GAS2, TRIB2, MTSS1, LRPPRC, KLF4, CAMKMT, CCNO, MYC, SCT, CTSL, AKT1, KIR2DS5, BCR, PAFAH1B1, ANXA6, PTPA,
PTEN, EIF4E, PI4K2B, IFNB1, PF4, SLC22A5, FH, ARHGEF5, MOS, CYP3A4, CBY1, ABL2, MIR96, TAT, HLA-DOA, STAT5B, NUP98, NOTCH1, BID, LOC102724334, DAPK3, RASEF, MIR520A, CMD1B, ST8SIA4,
CCL3L3, MTHFR, VHL, SETBP1, SERBP1, XPO1, PRDM2, THY1, MIR29A, MAFF, P2RX5, MIR2278, XIAP, ASS1, ABCC1, TGM2, FCGR3A, GORASP1, ITGB2, APAF1, KLRK1, CCND2, TBCC, AHR, HOXB1,
IL1RN, GATA2, IRF4, FIP1L1, YWHAE, MIR203A, H4C15, SSRP1, CDH2, CXCL12, GNL3, H4C8, CIAPIN1, CDK4, CYP2C8, WAS, MIR222, IMMT, HSPA5, IL18, FBN2, NOTCH2, MPG, MRC1, FCAR,
ROS1, HOXA4, TCF4, A2ML1, HGF, RBM15, NUMB, MIRLET7I, SLC25A3, PRRX1, SYCP1, PTCH1, MIR129-2, RHD, ATP6AP1, H4C12, TEK, FASLG, TERT, RBP2, LYN, MOK, MIR493, MIR150, POU2F1,
AXL, IRF2, ETS1, TRH, CST3, SULT1E1, DCC, RIMS2, EPHA8, HLA-A, RELA, SMAD1, PROM1, CCL21, CCR7, EPO, IL7, CMPK2, FZD7, FGFR1, PLK1, ASXL1, FRAT1, MSR1, S100A6,
SH2B3, AAVS1, FGF4, YAP1, ADIPOQ, GPRC5A, TFRC, CD6, H4C4, TRIM63, SMR3B, VDR, IFNA1, STAT5A, MIR126, ABL1, H4C13, PSIP1, ATM, CDR3, TGFB1, PTHLH, IFNA17, XRCC6, SIPA1,
GEM, TCN1, HNRNPA1, SERPINA1, RAD51, IL32, SOX4, MAP2K1, IGF1, SRY, KIR2DS4, MIR17HG, AKAP13, SLC9A1, EGF, CRKL, THOC5, REN, ETNK1, ABCB1, CD274, EPHB2, PPIG, FN1, PCBP2,
RBM45, PTPN11, SRSF1, CD163, CDX2, ITGB3, BCL6, PTP4A3, CTLA4, AIMP2, SEMG1, ABO, AGER, XRCC1, ZNF704, CD7, RAN, NFKB1, CDKN2B, CSF3, HLA-DRB1, RASA1, FLT3, TMPRSS2, MIR124-1,
RTEL1, CALM1, FERMT3, IGF1R, NCAM1, PDGFRA, DEFA1B, MTTP, TFR2, HLA-DRB4, RN7SL263P, CUEDC2, EP300, MS4A1, UCA1, MIR564, HLX, ZNF423, GAB2, MDM2, HSP90AA1, GDE1, ARSB, AURKB, MYH11,
TXN, RGPD2, LBR, CD33, CDKN2A, TIMP1, DNMT3A, AMN, SRC, MICA, NME1, SLC22A1, AGFG2, DHDDS, SLC19A2, BIRC3, YY1AP1, IRF5, PRTN3, CSF1, CLEC12A, HMGA2, MIR196B, CNBP, VEGFA

Set: Myeloid Leukemia, Chronic
